Organism: Homo sapiens
Source: Harmonizome dataset HMDB Metabolites of Enzymes
Set type: metabolite
Association: protein-metabolite associations by manual literature curation
Measurement: association by literature curation

Genes (34):
APOA1, APOA4, APOA5, APOB, APOC3, APOE, CD36, CEL, CES1, CETP, CPT1A, CPT1B, CPT2, DGAT1, DGAT2, LIPA, LIPC, LIPE, LIPF, LIPG, LPL, MGLL, MOGAT1, MOGAT2, MOGAT3,
MTTP, P4HB, PLB1, PNLIP, PNLIPRP1, PNLIPRP2, PNPLA3, PNPLA4, SLC27A1

Gene list: TG(15:0/20:4(5Z,8Z,11Z,14Z)/22:5(7Z,10Z,13Z,16Z,19Z))
Link: http://www.hmdb.ca/metabolites/HMDB43537
